Gene set: Lymphoblastic leukemia in children
Species: Homo sapiens
Database: Enrichr library DisGeNET
Set type: genes associated with a disease
Resource: https://www.disgenet.org

Genes (11):
ATM, BTG1, CRLF2, CYP1A1, DHFR, MTHFR, NR3C1, P2RY8, PBX1, RUNX1, UGT1A1
